AMP kinase activity
Candida dubliniensis CD36, Gene Ontology annotations

Catalysis of the reaction: ATP + AMP = 2 ADP.

Identifier: GO:0004017
Synonyms: adenylate kinase activity
Parent terms: is a nucleoside monophosphate kinase activity
Aspect: molecular function
Evidence codes: IEA electronic annotation

Genes annotated directly (1):
- CD36_70270 (adenylate kinase): enables, IEA
